# GO0042117 monocyte activation

Organism: Homo sapiens
Source: miEAA, miRWalk GO mature

microRNAs (15):
- hsa-miR-122-5p
- hsa-miR-126-3p
- hsa-miR-126-5p
- hsa-miR-130a-3p
- hsa-miR-130b-3p
- hsa-miR-148b-3p
- hsa-miR-155-5p
- hsa-miR-23a-3p
- hsa-miR-26b-5p
- hsa-miR-30b-5p
- hsa-miR-30c-5p
- hsa-miR-335-5p
- hsa-miR-373-3p
- hsa-miR-484
- hsa-miR-505-3p
